Gene list: erythroblast
Species: Homo sapiens
Database: Harmonizome dataset GeneRIF Biological Term Annotations
Description: Any of the nucleated cells normally found only in bone marrow that develop into erythrocytes. (BRENDA Tissue and Enzyme Source Ontology, BTO_0001571)
Set type: biological term
Association: gene-biological term associations from literature-supported statements describing functions of genes
Measurement: association by literature curation

Genes (18):
AIFM1, BIRC5, CD47, DFFB, FASLG, FLI1, KITLG, LMO2, MIR223, MYH10, NR3C1, PLD2, PTGS1, PTGS2, RB1, RHEX, TNFSF10, TSPO2
